Organism: Homo sapiens
Source: DISEASES (Jensen lab), knowledge channel; confidence from 1 to 5

Genes annotated directly: confidence 5, MedlinePlus | confidence 4, UniProtKB-KW (8):
GBE1 PFKM PYGM SLC37A4 PYGL GAA G6PC1 AGL

Genes annotated directly: confidence 5, MedlinePlus (10):
- PDHB (pyruvate dehydrogenase E1 subunit beta)
- PDP1 (pyruvate dehydrogenase phosphatase catalytic subunit 1)
- GALK1 (galactokinase 1)
- GALE (UDP-galactose-4-epimerase)
- PDHA1 (pyruvate dehydrogenase E1 subunit alpha 1)
- PC (pyruvate carboxylase)
- GALT (galactose-1-phosphate uridylyltransferase)
- ALDOB (aldolase, fructose-bisphosphate B)
- PDHX (pyruvate dehydrogenase complex component X)
- DLAT (dihydrolipoamide S-acetyltransferase)

Genes annotated directly: confidence 4, UniProtKB-KW (14):
- PHKG2 (phosphorylase kinase catalytic subunit gamma 2)
- LAMP2 (lysosome associated membrane protein 2)
- LDHA (lactate dehydrogenase A)
- PGAM2 (phosphoglycerate mutase 2)
- PGM1 (phosphoglucomutase 1)
- ENO3 (enolase 3)
- GYS2 (glycogen synthase 2)
- PHKA2 (phosphorylase kinase regulatory subunit alpha 2)
- PHKB (phosphorylase kinase regulatory subunit beta)
- GYG1 (glycogenin 1)
- EPM2A (EPM2A glucan phosphatase, laforin)
- PHKA1 (phosphorylase kinase regulatory subunit alpha 1)
- PRKAG2 (protein kinase AMP-activated non-catalytic subunit gamma 2)
- ALDOA (aldolase, fructose-bisphosphate A)

Term: ICD10:E74
